Organism: Nakaseomyces glabratus CBS 138
Source: Gene Ontology annotations
Aspect: biological process
Evidence codes: IEA electronic annotation

Genes annotated directly (1):
- CAGL0G02453g: acts upstream of or within, IEA

GO term: dipeptide import across plasma membrane
The directed movement of a dipeptide from outside of a cell, across the plasma membrane and into the cytosol.
Identifier: GO:0140206
Parent terms: is a dipeptide transmembrane transport; is a oligopeptide import across plasma membrane
